Disease: atrial septal defect
Species: Homo sapiens
Database: GenCC gene-disease validity submissions
Identifier: MONDO:0006664

Genes (1):
- MYH6 (myosin heavy chain 6): strong (autosomal dominant, PanelApp Australia) PMID:29332214 PMID:29536580
